DMC1
Homo sapiens, miEAA, TransmiR Transcription factors precursor

microRNAs (99):
hsa-mir-9-1, hsa-mir-6716, hsa-mir-648, hsa-mir-6798, hsa-mir-6086, hsa-mir-662, hsa-mir-11401, hsa-mir-602, hsa-mir-6848, hsa-mir-5094, hsa-mir-3180-2, hsa-mir-510, hsa-mir-6871, hsa-mir-3674, hsa-mir-4749, hsa-mir-6769b, hsa-mir-765, hsa-mir-3180-1, hsa-mir-548aj-2, hsa-mir-320d-2, hsa-mir-6770-1, hsa-mir-3202-1, hsa-mir-1914, hsa-mir-769, hsa-mir-3176,
hsa-mir-3065, hsa-mir-6893, hsa-mir-6770-3, hsa-mir-4673, hsa-mir-6070, hsa-mir-4671, hsa-mir-4442, hsa-mir-4674, hsa-mir-3180-4, hsa-mir-4648, hsa-mir-5189, hsa-mir-1207, hsa-mir-548b, hsa-mir-6068, hsa-mir-3978, hsa-mir-7515, hsa-mir-12129, hsa-mir-126, hsa-mir-583, hsa-mir-1233-1, hsa-mir-1182, hsa-mir-10396a, hsa-mir-502, hsa-mir-4535, hsa-mir-101-1,
hsa-mir-1204, hsa-mir-6794, hsa-mir-12136, hsa-mir-551a, hsa-mir-3202-2, hsa-mir-4485, hsa-mir-1296, hsa-mir-548am, hsa-mir-575, hsa-mir-486-2, hsa-mir-493, hsa-mir-6080, hsa-mir-3680-1, hsa-mir-3197, hsa-mir-4321, hsa-mir-6821, hsa-mir-4635, hsa-mir-5587, hsa-mir-548x, hsa-mir-7112, hsa-mir-1247, hsa-mir-6744, hsa-mir-4654, hsa-mir-1205, hsa-mir-4418,
hsa-mir-6765, hsa-mir-6511a-1, hsa-mir-3671, hsa-mir-7160, hsa-mir-1206, hsa-mir-3648-2, hsa-mir-4688, hsa-mir-647, hsa-mir-4655, hsa-mir-1302-7, hsa-mir-4326, hsa-mir-101-2, hsa-mir-3180-3, hsa-mir-2114, hsa-mir-4422, hsa-mir-330, hsa-mir-556, hsa-mir-6804, hsa-mir-6084, hsa-mir-6814, hsa-mir-3177, hsa-mir-7847, hsa-mir-4745, hsa-mir-4292
